Gene set: CTH
Species: Homo sapiens
Database: Harmonizome dataset Pathway Commons Protein-Protein Interactions
Description: cystathionine gamma-lyase. This gene encodes a cytoplasmic enzyme in the trans-sulfuration pathway that converts cystathione derived from methionine into cysteine. Glutathione synthesis in the liver is dependent upon the availability of cysteine. Mutations in this gene cause cystathioninuria. Alternative splicing of this gene results in three transcript variants encoding different isoforms. [provided by RefSeq, Jun 2010] (NCBI Entrez Gene Database, 1491)
Link: http://www.ncbi.nlm.nih.gov/gene/1491
Set type: interacting protein
Association: protein-protein associations from low-throughput or high-throughput protein-protein interaction data
Measurement: association by data aggregation

Genes (8):
ATIC, CAPN2, ELAVL1, GMDS, PTMA, SDCBP2, UBC, YWHAZ
